Organism: Homo sapiens
Source: ChEA3, GTEx co-expression library
Content: the 300 genes whose expression follows the factor's most closely across GTEx samples

Co-expressed genes (300):
IRX2, IRX5, ELF5, IRX2-DT, LMX1B, SFRP1, GABRP, ROCR, TRPS1, MAML2, ATP13A5, LINC01152, VTCN1, ALX4, TFAP2B, CLDN8, LINC01819, TFAP2C, IRX3, KIT, STAC2, APCDD1L-DT, SLC28A3, OXTR, LAMC2,
TWIST1, CX3CL1, CCL28, SLC39A6, CTSK, ATP6V1B1, RUNX1, PTGES, MMP27, XG, TM4SF1-AS1, EGFR, NFIB, MYOF, RPS18, TFAP2A, TNN, TMEM87A, MMP14, OBP2B, CITED4, MELTF, APCDD1L, OVCH2, LAMA3,
GPNMB, GATA3, APPL2, SIM1, KRT17, MED13L, NAALADL2, ARHGEF38-IT1, SCGB1D2, KCNN4, VGLL1, LINC01761, GATA3-AS1, ZFAS1, GSC, PLPP2, GLI3, SLC1A5, MUCL1, ADAMTS5, KRT23, KRT7-AS, MMP7, ITPRID1, LDLRAD3,
EFNA5, CXCL14, SH3BP4, HCAR1, AUTS2, GLYATL2, CYP4Z2P, AGAP2-AS1, PLEKHS1, PUM1, CPM, SAV1, LAMB3, TRAF3IP2, RPS14, AZGP1, LINC00504, PROM1, ETV6, STC2, ANKRD30A, ARHGAP29, TWIST2, TBC1D9, MMP2,
RIN2, TFCP2L1, RPL32, INHBB, RPL39, FZD6, LAMP1, RASSF10, TRIM35, FNBP1L, EPHB3, AMOTL2, FKBP9, KCNAB1-AS1, HOXC13-AS, RPL12, HOXC6, LRIG3, EN1, TMEM237, TRPV4, EEF1G, SH3PXD2B, LMNA, FOXI1,
MAP3K1, RNF39, TNS4, RBM3, LRRC8E, AACS, CD276, OTX1, CD44, ACVR2A, SLC12A9-AS1, PGRMC2, ADGRD2, CTTNBP2NL, SLC35D4, CHD9, HOXC-AS3, LOXL4, KLK5, IL20RA, ARHGAP40, SWAP70, NCK1, SNHG29, KRT7,
ANO1, RPL11, LINC01305, RACK1, ADAM15, CD109, SOX4, OXGR1, IFFO2, SNAI2, XPC, TBC1D16, ATP6V1C2, NOTCH2, RPLP2, RPS12, LINC00993, CSNK1E, SLC66A1LP, ATP6V0A4, RPS21, IRX6, FRMD6, LINC01235, COL17A1,
HOXC11, SCAF8, RBBP8, CNOT12, SLC26A5, PCDH18, AJUBA, KLF6, VAT1, SLCO4A1-AS1, SVEP1, RPL29, MAN1B1, RPL8, OVOL2, KDSR, EEF2K, WFDC2, BTG1, CTHRC1, TMPRSS13, FBL, DST, TMEM45A, SP3,
ALX1, ANXA2, ADM, CD248, PPP1R13L, RPL36A, QSER1, GRB7, DMKN, KRT80, ZFP36L2, ADRB2, RNH1, RPL7, RPL30, TCF7L2, HELT, TANK, NFKBIZ, LIMA1, KRT15, LINC01960, HOXC12, YTHDF2, C6orf15,
RPL27, PKP4-AS1, SASH1, RPL10A, RPL18A, HES1, TUFT1, JUN, NECTIN4, OR10A3, PTPRF, RPLP1, IMPA1, HIVEP3, RPLP0, CRACR2B, ARHGEF38, PNLIPRP3, RNF227, CTNNBIP1, IL22RA2, PTPN14, RPL19, DEGS1, C2CD4D,
SERPINB7, SERPINA12, NLRP10, SLIT3, ACKR4, SP5, RPL36, RPL23, KIAA0232, KRT10, RPS4X, RPS6, IRX4, ALOXE3, PTK7, HOXC-AS2, TGIF1, PIAS3, GALNT6, IRS2, ME2, PAX3, APCDD1, RRAGC, SYT8,
KLF4, BTF3, OGFRL1, RPS19, LOX, RTL10, IL17RE, CCND1, ARRDC1-AS1, TRIM4, INSYN2B, SMARCD2, KLC3, TLCD3A, ETV3, LY6G6C, APH1A, CDC42BPG, ZFP36L1, EFNA4, POU5F1B, DLX3, LINC01875, CYP26B1, EVA1B

Transcription factor: IRX1 (iroquois homeobox 1)
